Transcription factor: MYBL1 (MYB proto-oncogene like 1)
Species: Homo sapiens
Database: ChEA3 tissue library, innate immunity
Content: genes co-expressed with the factor in samples of this tissue

Co-expressed genes (300):
RP11-97N10.1, TPTE2, GAL3ST1, MCUR1, PPM1D, RP11-849F2.7, CYP2U1, ZNF207, PIWIL2, EDDM3DP, PHTF2, MYH2, STAG1, NAALAD2, FNDC7, CLEC4G, WASHC2A, PCDH19, WASHC2C, MRPS31P2, TRIM75, CCL18, TNFRSF10D, RPSAP44, PCF11,
FOXJ1, IRS4, HMGB1P20, SNAPC1, CEP162, NPY1R, TUFT1, ANKRD31, SSXP10, HNRNPCP1, TRIM64, RP11-462D18.2, CREBRF, WNT11, PTP4A2P1, GOLGA6A, IL31, NUTM2F, LGR5, SOST, TRIM64EP, MRPS15P1, ZKSCAN8P2, ZNF721, NPIPB7,
HSFY3P, SLC25A52, RP11-35N6.6, AFF4, YTHDF3, GHC-602D8.2, ELOVL4, KLHL24, HOXC13, RP11-341A11.3, HAO2, RPL23AP80, DADB-110M10.7, XXBAC-BPG32J3.19, COX11P1, TPRX2, MYH1, POLR2A, SBNO1, INTS2, RP11-2C24.5, KLHL15, HSPA4, ZBTB11, GRTP1,
VXN, LIN52, POU1F1, RPS15AP36, GET4, RMND5A, CIART, UCP1, BHLHA15, ANKRD26P1, BBS10, PYY, GAGE10, ZBTB2, BEND4, ATF1, HSD11B2, RP11-104H15.12, TAF7L, ATF4P4, KRT18P17, OIT3, AC010731.4, RNASEH1P1, CUL3,
EDDM3A, TEKT1, SRD5A2, FGF2, IMPG1, SON, DNAJA1, RP11-136C24.3, C1orf116, OOSP1, PAX6, MAGEA6, KRTAP5-1, DDX3X, SUCNR1, KRT8P11, CFAP53, MRC1, CD209, DLX2, TINCR, GRIN2C, LRRC37B, CDKL4, NAA16,
HSPH1, RP11-250H24.2, PLA2G12B, RP11-358N4.6, RP11-11A9.1, CTD-3105H18.14, CTD-2666L21.1, CCL23, BEND3P3, JPH1, BAAT, OVOL3, VN1R13P, SDE2, AC006486.9, LARP4, OLFM5P, BPTF, ZNF134, TTC41P, ENTPD3, PKD1L3, HRK, CFAP20, OR6E1P,
SLC25A48, LATS2, TAF7, HMMR, SNX16, TMEM236, GOLGA6B, DEPDC1, HSP90AB2P, SLC25A20P1, SIRT1, AKR7L, CAMSAP3, RP11-50D9.4, C2orf66, ATG14, RFK, AP000648.6, GLYR1, PDGFC, PICALM, TOGARAM1, GPRC5C, NOAZFP, UBR1,
ZNF322, MAGEB17, KIF20A, UBR5, RP11-69M1.4, GASK1A, CTB-134H23.2, SLC25A31, RCHY1, EIF3A, ZNF367, RIOK3, CLEC7A, IL9RP3, CEP95, GAST, CLEC4GP1, TIGD3, BEST2, LVRN, ARL5AP3, OR5AU1, SPPL3, SPDYA, LMTK2,
YTHDF1, KCTD8, PUM1, EDA2R, INTS7, SOCS5, RP11-766F14.2, CFAP210, HSP90B1, ERAS, SNIP1, CENPE, CLDN2, TET3, OPALIN, NPIPB6, PABPC4L, AC017104.4, ZNF732, DNAH10, L34079.2, AC018804.6, SIPA1L1, CEP85L, TGM4,
SLC26A7, RNFT1P3, HAUS6, CTRB2, TRIM55, ARL6IP1, FHDC1, PDE6C, ULBP1, DNAJA1P6, TLL1, GDF9, CLC, ATP6V1C1, ZNF625, MAF, CTD-3105H18.18, DAMA-236L13.19, PCDH11Y, TBC1D15, SLC4A1AP, EVPLL, MEX3C, RB1, MAP3K19,
FNIP1, ESX1, RRN3, AQP10, KANSL1L, OTUD3, PDPK1, RP11-56B16.2, TBCAP3, LZTFL1, OVGP1, RP11-175I6.1, SLMAP, LRRC66, PTGER3, RP11-573D15.1, TMPRSS9, RP11-313I2.7, CDC20, IQCJ-SCHIP1, RRAGC, SNX2, MYH4, TYR, ZNF550,
DUOX2, TMPRSS12, PRG3, LNP1, RAI2, PLK2, S100A14, IKZF5, YTHDC1, TPK1, CKAP2, GAPDHS, ASH1L, EPHA8, KIF24, AGBL3, CTD-2501B8.1, PRDM6, GUCY2C, EFCAB10, DEPDC1B, RP11-589C21.2, HMGB2, SMC4, KRT18P21
